Organism: Homo sapiens
Source: Probes & Drugs

Targets (5):
- DRD2 (dopamine receptor D2): biochemical pActivity 5.45
- DRD3 (dopamine receptor D3): cellular pActivity 8.07
- HTR1A (5-hydroxytryptamine receptor 1A): biochemical pActivity 7.48
- HTR2A (5-hydroxytryptamine receptor 2A): biochemical pActivity 6.7
- KCNH2 (potassium voltage-gated channel subfamily H member 2): cellular pActivity 6.58

Compound: PD090136
